cortical actin cytoskeleton organization
Canis lupus familiaris, Gene Ontology annotations

A process that is carried out at the cellular level which results in the assembly, arrangement of constituent parts, or disassembly of actin-based cytoskeletal structures in the cell cortex, i.e. just beneath the plasma membrane.

Identifier: GO:0030866
Synonyms: actin cortex stabilization; cortical actin cytoskeleton organisation; cortical actin cytoskeleton stabilization
Parent terms: is a actin cytoskeleton organization; is a cortical cytoskeleton organization
Child terms with annotated genes: actin cortical patch organization (1); actomyosin contractile ring organization (7); terminal web assembly (2)
Aspect: biological process
Evidence codes: IBA biological aspect of ancestor; IEA electronic annotation; ISS sequence or structural similarity

Genes annotated directly (4):
- RHOQ (ras homolog family member Q): involved in, IBA
- ARPC1B (actin related protein 2/3 complex subunit 1B): involved in, IBA
- ARPC1A (actin related protein 2/3 complex subunit 1A): involved in, IBA
- RAB13 (RAB13, member RAS oncogene family): involved in, ISS

Genes annotated directly: involved in, IEA (15):
DLG1, EPB41, EPB41L1, EPB41L2, EPB41L3, FHOD1, FHOD3, FMN1, FMN2, FMNL1, FMNL2, FMNL3, MISP, NCKAP1L, ROCK2

Genes annotated directly: involved in, IBA; IEA (4):
LLGL1, LLGL2, NCKAP1, ROCK1

Further genes annotated to more specific terms (10):
- ACTR3B (actin related protein 3B)
- ANLN (anillin, actin binding protein)
- EZR (ezrin)
- IQGAP1 (IQ motif containing GTPase activating protein 1)
- IQGAP2 (IQ motif containing GTPase activating protein 2)
- IQGAP3 (IQ motif containing GTPase activating protein 3)
- PLEC (plectin)
- RACGAP1 (Rac GTPase activating protein 1)
- RTKN (rhotekin)
- VIL1 (villin 1)
